Organism: Rattus norvegicus
Source: Gene Ontology annotations
Aspect: biological process
Evidence codes: IEA electronic annotation; ISO sequence orthology

Genes annotated directly (4):
- Dpyd (dihydropyrimidine dehydrogenase): involved in, ISO
- Dpys (dihydropyrimidinase): involved in, ISO
- Nt5c3a (5'-nucleotidase, cytosolic IIIA): involved in, ISO
- Nt5m (5',3'-nucleotidase, mitochondrial): acts upstream of or within, ISO | involved in, IEA; ISO

Genes annotated directly: involved in, IEA; ISO (4):
Nt5c Upb1 Upp1 Upp2

GO term: dUMP catabolic process
The chemical reactions and pathways resulting in the breakdown of dUMP, deoxyuridine (5'-)monophosphate.
Identifier: GO:0046079
Synonyms: dUMP breakdown; dUMP catabolism; dUMP degradation
Parent terms: is a pyrimidine deoxyribonucleoside monophosphate catabolic process; is a pyrimidine deoxyribonucleotide catabolic process; is a dUMP metabolic process
